# PMC4151374 F1

Organism: Homo sapiens
Source: Enrichr library PFOCR Pathways 2023
Set type: genes read from a pathway figure of a published paper
Resource: https://pfocr.wikipathways.org/

Genes (9):
- KARS1 (lysyl-tRNA synthetase 1)
- PRNP (prion protein (Kanno blood group))
- NRXN2 (neurexin 2)
- PLG (plasminogen)
- KLKB1 (kallikrein B1)
- FRS3 (fibroblast growth factor receptor substrate 3)
- APOE (apolipoprotein E)
- LAMA3 (laminin subunit alpha 3)
- GRB2 (growth factor receptor bound protein 2)

Study: PMC4151374
